Compounds and their targets, Probes & Drugs
Organism: Homo sapiens

GSK-239512: HRH1 (biochemical pActivity 5.6); HRH3 (inverse agonist, antagonist; biochemical pActivity 9.92; cellular pActivity 9.84; drug target)
A331440: HRH1 (biochemical pActivity 5.72); HRH3 (antagonist; biochemical pActivity 8.5); HRH2 (biochemical pActivity 5.0)
PD216960: HRH1 (biochemical pActivity 5.82)
PD088953: HRH1 (biochemical pActivity 5.86); SSTR5 (cellular pActivity 6.6)
PD216823: HRH1 (biochemical pActivity 5.88)
PD088955: HRH1 (biochemical pActivity 5.99); SSTR5 (cellular pActivity 6.46)
PD217324: HRH1 (biochemical pActivity 6.08)
PD088961: HRH1 (biochemical pActivity 6.08); SSTR5 (cellular pActivity 6.71)
PD092700: HRH1 (biochemical pActivity 6.21); HTR2B (biochemical pActivity 7.39); SSTR5 (cellular pActivity 6.52)
ALINASTINE: HRH1 (biochemical pActivity 6.37)
R-TERFENADINE: HRH1 (biochemical pActivity 6.42)
PD088963: HRH1 (biochemical pActivity 6.58); HTR2B (biochemical pActivity 7.13); SSTR5 (cellular pActivity 6.95)
PD070165: HRH1 (biochemical pActivity 6.67)
PD088951: HRH1 (biochemical pActivity 6.7); SSTR5 (cellular pActivity 6.69)
PD103245: HRH1 (biochemical pActivity 7.0); HTR4 (biochemical pActivity 9.6)
MDL-28163: HRH1 (biochemical pActivity 7.23); TACR1 (biochemical pActivity 5.28); TACR2 (biochemical pActivity 5.47)
PD183454: HRH1 (biochemical pActivity 7.28)
KF 15766: HRH1 (biochemical pActivity 7.7)
Cetirizine methyl ester: HRH1 (biochemical pActivity 7.75)
AHR-5333: HRH1 (biochemical pActivity 8.1)
QMDP(+): HRH1 (biochemical pActivity 8.22)
olopatadine: HRH1 (biochemical pActivity 8.28); LMNA (biochemical pActivity 8.25)
TEMELASTINE: HRH1 (biochemical pActivity 8.49)
parathiazine: HRH1 (biochemical pActivity 8.82)
triprolidine: HRH1 (biochemical pActivity 8.95)
WAY-344678-A: HRH1 (cellular pActivity 5.09)
PD217508: HRH1 (cellular pActivity 5.27)
N,N-dimethyl-2,2-diphenylethanamine: HRH1 (cellular pActivity 5.29); HTR2A (cellular pActivity 5.13)
PD228310: HRH1 (cellular pActivity 5.33); HTR6 (cellular pActivity 5.08)
KF-A6: HRH1 (cellular pActivity 5.44); SLC6A4 (cellular pActivity 5.46)
PD217058: HRH1 (cellular pActivity 5.49); HRH3 (cellular pActivity 7.0)
PD089579: HRH1 (cellular pActivity 5.5)
PD233019: HRH1 (cellular pActivity 5.55)
PD065608: HRH1 (cellular pActivity 5.56)
PD228659: HRH1 (cellular pActivity 5.65); HTR6 (cellular pActivity 6.07)
PD157826: HRH1 (cellular pActivity 5.78); HTR2A (cellular pActivity 5.59)
PD241773: HRH1 (cellular pActivity 5.9); HRH3 (cellular pActivity 8.4)
PD229760: HRH1 (cellular pActivity 6.02); HTR6 (cellular pActivity 5.8)
PD227512: HRH1 (cellular pActivity 6.1); HTR6 (cellular pActivity 6.43)
PD227627: HRH1 (cellular pActivity 6.11)
